Phenotype: decreased social investigation
Species: Mus musculus
Database: Mouse Genome Informatics, Mammalian Phenotype annotations of single-gene genotypes
Description: decrease in the tendency for animals to approach and examine conspecifics
Identifier: MP:0021111
Synonyms: reduced social investigation
Parent terms: is a abnormal social investigation
Child terms with annotated genes: social withdrawal (20)

Genes whose perturbation gives this phenotype (18):
- Dyrk1a (dual-specificity tyrosine phosphorylation regulated kinase 1a): Dyrk1a<em1Kzy>/Dyrk1a<+> PMID:29223763
- Fmr1 (fragile X messenger ribonucleoprotein 1): Fmr1<tm1Cgr>/Y PMID:21364941
- Frmd5 (FERM domain containing 5): Frmd5<em#Yuw>/Frmd5<em#Yuw> PMID:38228891
- Lrtm2 (leucine-rich repeats and transmembrane domains 2): Lrtm2<tm1.1Jaru>/Lrtm2<tm1.1Jaru> PMID:35615067
- Mir501 (microRNA 501): Mir501<tm1Rchen>/Y PMID:35984881
- Mir592 (microRNA 592): Mir592<em1Jzhan>/Mir592<em1Jzhan> PMID:35365601
- Myt1l (myelin transcription factor 1-like): Myt1l<em1Jdd>/Myt1l<+> PMID:34614421
- Nsf (N-ethylmaleimide sensitive fusion protein): Nsf<tm1Himat>/Nsf<+> PMID:34745222
- Rab39b (RAB39B, member RAS oncogene family): Rab39b<tm1Pdad>/Y PMID:34761259
- Sipa1l1 (signal-induced proliferation-associated 1 like 1): Sipa1l1<tm1Taki>/Sipa1l1<tm1Taki> PMID:35121636
- Slc24a3 (solute carrier family 24 (sodium/potassium/calcium exchanger), member 3): Slc24a3<em#Ebje>/Slc24a3<em#Ebje> PMID:33214341; Slc24a3<em#Ebje>/Slc24a3<+> PMID:33214341
- Slitrk4 (SLIT and NTRK-like family, member 4): Slitrk4<tm1.1Jaru>/Y PMID:38736483
- Supt16 (SPT16, facilitates chromatin remodeling subunit): Supt16<em1Hguo>/Supt16<+> PMID:36226587
- Svbp (small vasohibin binding protein): Svbp<em1Mjom>/Svbp<em1Mjom> PMID:31363758
- Syn2 (synapsin II): Syn2<tm1Pggd>/Syn2<tm1Pggd> PMID:23280234
- Taok1 (TAO kinase 1): Taok1<em1Bcgen>/Taok1<+> PMID:37656623
- Ube3a (ubiquitin protein ligase E3A): Ube3a<em1Mjz>/Ube3a<+> PMID:37389991
- Wwox (WW domain-containing oxidoreductase): Wwox<em1Mald>/Wwox<em1Mald> PMID:36828035

Further genes annotated to more specific terms (19):
Pak2, Arx, Lrfn2, Grin2b, Shank3, Pianp, Map6, Crtc1, Grin1, Maged1, Elfn2, Dlgap4, Iqsec2, Eid1, Slc6a4, Cdkl5, Tcf4, Syngap1, Cntnap2
